cis-regulatory region sequence-specific DNA binding
Homo sapiens, Harmonizome dataset GO Molecular Function Annotations 2023

Interacting selectively and non-covalently with a sequence of DNA that is in cis with and relatively close to the core promoter. The transcribed region might be described as a gene, cistron, or operon. (Gene Ontology, GO_0000987)

Link: http://amigo.geneontology.org/amigo/term/GO:0000987
Set type: molecular function
Association: gene-molecular function associations from curated gene annotations
Measurement: association by literature curation

Genes (1099):
BPTF, BCL11B, LOC344065, KCNIP3, ZSCAN31, MYBL2, PDX1, FOXS1, RBMX, WT1, ZNF454, NFATC1, HOXD1, EN1, ZNF808, ZNF610, PAX8, NFAT5, ZNF580, NR4A1, ZSCAN21, ZNF570, MTA1, ZKSCAN2, ZNF721,
ZNF658, E2F3, NR2F6, CALCOCO1, IRX6, ZSCAN22, ZNF737, ZNF287, TGIF1, SLC2A4RG, GTF2IRD1, ZNF528, ZNF816, KLF5, ZNF628, ZNF304, ZNF74, SMAD2, HOXD3, BHLHE40, ZNF154, ZNF24, ZNF484, ZNF735, HOXD9,
GCM2, USF2, ZFP1, ZNF540, ZNF146, NFIL3, ZFP14, ANHX, HNF4A, ZNF569, NKX6-1, TCF7, EPAS1, ELL, ZNF397, STAT4, HSF2, MYCLP1, TBX10, ZNF250, ZFP62, NR5A1, ZNF716, MXD3, CREB3L3,
MITF, TFCP2L1, MYOG, ZNF880, POU3F4, FOXD4L5, TBX2, DLX2, PKNOX1, ELK3, NKX2-3, TEF, INSM1, ZNF658B, TCF7L2, POU5F2, NTN1, ZSCAN18, PAX3, PAX1, SOX9, GLIS3, ELL2, ERG, CPHXL2,
ZNF497, ZNF646, ZNF12, ZNF485, ZNF660, RAX2, ZNF322, ZNF8, SRF, HOXC13, ZNF736, HEY2, ZNF763, MIXL1, FOXD4, UHRF1, NACC2, OTX2, FOSB, HBP1, NFYA, THAP10, FOXJ1, STAT2, GATA1,
HOXD4, NR1D2, GLI1, FOXA3, ZNF460, KLF1, ELF4, MYF5, ATF1, FOXI2, ZKSCAN8, YY2, ZNF224, IRF3, NFIA, ZNF718, ZNF384, PROX2, NKX1-2, THRAP3, ZNF585A, IKZF5, ZNF813, SOX13, GATA6,
NFIB, IRF1, FOXD2, DNMT3A, FOXE3, UBP1, POU6F2, IRF9, ZNF431, ZNF770, TFE3, ZIC1, SKIL, ZNF239, HOXB9, SP7, HES7, ZEB1, STAT1, ZNF280A, THAP11, ZNF98, SMAD5, ZNF219, TEAD2,
MLXIP, KLRG1, NR2C1, NRL, ETV1, CTCF, CEBPE, SOX2, MLXIPL, MAFG, ZNF264, ASCL1, RFX7, NKX2-8, GSC, GARS1, POU4F3, THRB, GMEB2, MUC1, ZNF575, ZNF83, ZNF117, TPRX1, PRDM4,
MYB, ZNF236, GRHL3, MED8, SFTPC, POU2F2, ZNF320, GLI3, RFX6, ZNF780B, NFE2L2, FOXN4, RUNX3, NR1I2, ZNF283, ZNF728, GATA5, IRF4, SAFB, ZNF561, ZNF189, KLF11, TCF4, CREB3, ZNF75CP,
ARNT, ZNF211, ZNF730, ZBTB11, HOXA7, STAT3, CLOCK, DHX36, SALL1, HOXD10, SOHLH2, ZNF311, ZNF629, ZNF137P, STAT5B, ZNF268, ZNF577, CDX2, ZSCAN10, MAF, ZNF213, ZNF573, ZNF621, CIART, ZSCAN1,
ATF6, ZNF286A, RFX1, NR2C2, ZNF215, RUNX2, HES6, FOXN3, ZNF616, CEBPG, FOXC2, ZNF71, ZFX, SKI, SOX18, HES4, ZNF33B, ZNF354A, HOXA6, ZNF81, ZNF740, FOXD4L6, NKX2-6, ZFP82, NR4A3,
SOX4, ZNF772, IKZF2, ZNF695, INSM2, ZNF671, ZNF444, BORCS8-MEF2B, BSX, FOXK2, DHX9, ZNF888, HEY1, SOX10, TFAP4, HOXB3, ZNF792, IRX2, ARGFX, ZNF501, SIX5, ZNF26, VAX2, KLF17, DLX4,
ZNF692, ZNF836, SP6, RFX2, ZNF419, HDAC5, MEIS2, ZNF793, ZNF841, ZNF286B, EBF4, ZNF493, ZKSCAN4, TEAD4, ARNT2, ZNF526, NFATC2, PGR, ZNF75D, RBPJL, ZNF273, ETV4, NFE4, POU1F1, NANOG,
ZNF644, MYH2, ZNF461, SNAI1, KLF10, IKZF1, HNF1A, TFAP2A, ETS2, JUN, ZSCAN9, PASD1, ZNF354C, ZIC2, MEIS3P2, PBX4, SIX3, ZNF395, ZNF48, ISL2, ZNF852, ZNF544, MELTF, KLF9, MESP2,
SOX5, ZNF514, HAND1, ZNF682, ZNF691, GSC2, ZNF530, RORB, ZNF746, ZNF726P1, PLAG1, NR1H3, ZNF66, NFATC3, DMRTB1, IRX4, TGIF2LY, ZNF335, ZNF786, MXD4, NKX3-2, USF1, ZNF662, ZFAT, ZNF480,
ZNF382, ZNF697, ZNF319, NEUROG3, NHLH1, SP4, ZNF536, GRHL2, ESR1, MLX, NANOGP8, TFEC, NKX2-5, HOXD11, ZNF562, ZNF724, GRHL1, MESP1, ZNF93, ZNF358, SOX1, RBAK, HIF3A, ZNF600, HOXA11,
SMAD4, MZF1, FOXP2, E2F5, MXI1, ADRA2A, NHLH2, SOX6, GMEB1, POU4F1, HOXB6, FOXO6, IRX3, FOXF2, FOXI1, ZNF132, MEOX2, FOXN2, SKOR1, HOXB4, GLI2, HOXA13, HOXC11, TBX15, RORC,
ZBTB7C, CREB1, EVX1, EBF2, EGR3, ZNF7, ZIM3, ZNF784, MYCN, IRF2, EGR1, ZNF664, SALL2, MKX, ZKSCAN5, GFI1, BMAL2, FOXA1, ZNF383, NFKB1, TCF3, ZNF195, ZNF670, ZNF490, ZNF257,
DLX1, ZNF274, BACH1, FOXO4, IRX1, ZNF729, ZSCAN5DP, CREB3L4, SPIB, SKOR2, SP2, ZNF253, ZNF28, HES2, DBP, NR1D1, SREBF1, NR3C1, NR1H4, PAX6, TBX6, FOXO3B, ZNF766, BATF2, ATF6B,
GCM1, NOBOX, WIZ, MNT, RBPJ, CTCFL, MEF2C, EMX1, ZNF713, ZNF16, MXD1, ZNF324B, HIVEP3, NFE2L3, ZNF135, ZNF445, TBX4, POU6F1, ZNF197, HOXA4, ZNF776, ZNF845, MSGN1, ATF4, NR1I3,
NKX6-2, ZNF468, FOXJ3, ZNF630, ZNF467, ZNF423, BHLHE41, HSF1, KLF3, FOXJ2, PHOX2B, RELA, TEAD3, SOX12, HDAC1, PAX7, ZNF136, EMX2, STAT6, FOXP4, ZNF853, ZNF726, IRX5, EGR2, ZNF835,
ZNF492, FOXO3, ZBTB48, TBX18, ZNF212, ZNF138, ZNF506, RFX3, FOXF1, ZNF140, MAFB, FOXD1, ZNF586, CDX1, EBF1, HOXC5, TCF12, HSF4, CRX, NFYB, HOXB13, ZNF549, BACH2, ZBTB9, ZSCAN5B,
NFATC4, ZNF543, ZBTB41, GATA2, TIPARP, ZGPAT, ZFP28, PKNOX2, LOC100533646, DMTF1, ZBTB7A, CCAR1, ZNF655, ZNF571, ZNF446, ZNF483, TP63, TEAD1, PBX1, SATB2, IRF6, SMAD3, SALL4, PRDM5, FOXP1,
FOXD3, PITX3, HEYL, TLX1, HOXD13, PITX2, ZSCAN16, ZNF648, ZNF524, ATF3, ZNF837, MAZ, NFYC, ZNF157, DMRTA1, ZNF714, FOXO1, ZNF91, ZIC5, E2F4, ZNF181, IKZF3, ZNF677, JUNB, ZNF33A,
ONECUT1, ZNF90, YY1, ZNF860, NRIP1, PAX9, NTN3, HNF4G, ZNF148, SCRT1, PITX1, HIVEP2, PBX2P1, ZNF679, TBX5, TBXT, TOP1, HMGB2, SP9, SIX2, ZKSCAN1, NLRC5, NR2E3, ZNF208, ZNF43,
ZNF99, DMRTC1, DMRTC2, CEBPB, NSD1, ZNF232, FOXD4L1, ZNF324, ZNF354B, RUNX1, ZNF865, DMRT1, TAL2, HOXA9, ZNF717, ZNF174, MEIS3P1, ONECUT2, RFX5, ZNF280B, PRDM15, MYOD1, RARB, ZSCAN23, MSC,
GATA3, GLIS1, ZNF704, TBX3, FOS, AHR, DDIT3, DACH1, EGR4, RARA, ZNF100, GLI4, ZSCAN29, RUVBL2, ZNF256, JUND, ZNF408, ZNF350, HES5, ZNF680, ZNF254, ZNF429, FOXL1, ZNF814, RARG,
MEF2A, HINFP, ZBTB43, ZNF449, FOXE1, RFX8, ZNF396, ZKSCAN7, ZNF182, ZNF34, GABPA, ZNF711, TFAP2B, ZNF773, ZNF761, SOX21, BATF3, FOSL2, ELF1, TGIF2, ZNF205, ZNF84, TBX22, UBA2, KLF12,
ESRRB, NR1H2, FOXH1, ZNF521, ZIC4, E2F6, HMGA1, NR4A2, SRY, ZNF366, MAFF, LOC105371346, VAX1, TBX1, TLX3, ZNF624, ZNF432, OVOL1, ZNF347, ZNF821, TBR1, ELL3, ZNF527, LITAF, NKX2-4,
ZNF362, ZNF76, ZNF280D, POU5F1, ZNF175, ZNF202, FOXC1, ZNF587, DMRT3, ZBTB24, ZNF727, ZBTB22, FOXK1, MECOM, RXRA, SREBF2, HSF5, ZNF701, EN2, HDAC4, ZNF394, E4F1, TAL1, ZNF789, POU3F1,
TFAP2C, ZFP30, ZNF568, E2F8, SIX4, ZBTB4, ZNF883, ZNF284, CREM, ZNF548, ZNF681, POU3F2, ZBED1, LEUTX, MGAM, ZNF750, ZNF420, PSG1, ZNF564, CHD2, ZNF879, POU3F3, NOTO, ZNF516, H2AZ1,
GLIS2, LYL1, ZNF611, ZNF227, ZSCAN12, SOX15, FOXB2, ZBTB2, ZNF708, ZNF333, ESR2, ZNF683, ZNF229, PRRX1, CC2D1A, FOXB1, ZNF552, RFX4, ZIC3, SIX6, SP8, IRF7, ZNF649, ZNF92, ZNF184,
ZNF668, HSFX1, ZSCAN32, NKX2-1, EVX2, SPI1, ZSCAN26, MYCL, ZNF710, PBX3, HOXB7, REL, ZNF584, MAPRE3, IRF8, ZNF114, ZNF417, ZNF470, AKR1B1, ZSCAN5C, LOC105378952, E2F7, ZNF317, ZNF143, FOXD4L3,
POU2F1, ZNF678, ZNF805, HOXA10, RORA, GZF1, HESX1, ZNF275, ONECUT3, FOXA2, SNAI2, NR2F1, ZNF597, NKX1-1, ZNF574, ZFHX2, ZFHX4, SALL3, HOXC4, TP73, PRDM1, ZNF765, MAFK, HOXA3, ZNF302,
TBX21, FOXI3, HOXA5, ZFY, SOX11, MEOX1, ZNF565, HOXB1, PER1, ZNF578, NKRF, ZNF667, JDP2, TFCP2, ZNF774, ZNF121, KLF13, OTX1, DLX5, ZNF165, ZSCAN20, PAX4, STAT5A, MYC, HNRNPU,
POU4F2, NFKB2, BCL11A, MYBL1, ZNF567, TGIF2LX, ZNF426, ZNF623, ZNF281, ZNF594, AZF1, FOXP3, NFE2, HOXC9, ZNF639, DMRTA2, ZNF665, ZNF595, LOC101928917, SCRT2, HOXA1, PROP1, ZNF707, GSX1, NFE2L1,
ZNF732, ZNF546, ZNF605, ZNF341, ZNF519, THAP1, ZNF367, ZNF226, FOXQ1, ZBTB16, NFIC, HOXB5, ZNF331, SOX7, ZNF471, SIX1, ZNF410, POU2F3, NKX3-1, ZNF780A, HNF1B, WBP2, ZNF699, SNAPC4, SOX17,
SOX30, TLX2, RREB1, ZNF782, HOXC10, HOXC6, ELK1, ZNF500, NR2F2, TCF7L1, NPAS4, ZNF689, ZSCAN25, DACH2, ZNF534, HELT, ZNF615, SOX8, ZNF415, UTY, ZNF41, PPARG, NR5A2, SATB1, ZBTB17,
ZNF37A, PROX1, ZNF723, LOC101927685, ZNF217, KLF15, ZNF251, ZNF280C, ELK4, ZFP42, LEF1, KLF8, LOC100419780, ZNF296, XBP1, ZNF355P, NFIX, ZNF267, BATF, BMAL1, ZIK1, NKX2-2, ZNF551, ZNF2, ZNF496,
ZNF260, ZBTB7B, HDX, MEIS1, THRA, CEBPA, ZNF790, ZBTB38, EHF, PAX5, REST, RELB, DLX6, PAX2, SMAD9, ZNF17, NKX6-3, EOMES, ZNF676, ZNF30, ZNF112, ZNF585B, ZNF334, ZNF107, KLF7,
ZNF829, MYF6, ZNF525, TFEB, GATA4, NPAS2, CEBPD, ZFHX3, GFI1B, ISL1, HSFY1, ZNF876P, KLF4, HDAC6, HIVEP1, DUX4L1, OVOL3, ZNF486, CCDC106, KDM6A, CYP27B1, TBX19, TP53, KDM6B, HHEX,
ZNF160, IKZF4, HES3, PRKRA, CDKN2AIP, ZNF85, ZNF547, ZNF473, E2F2, KLF6, ZNF850, ZNF626, DMRT2, FOSL1, ZNF263, ST18, ZNF607, TCFL5, ZNF613, ZNF479, ZBTB8A, SNAPC3, LOC122539214, ZNF345, E2F1,
H3-3A, ZNF416, ZSCAN5A, ZNF418, PPARD, MYNN, ZNF606, KLF16, ZNF675, FOXL3-OT1, PRDM16, CDX4, ZNF23, SARS1, ZNF430, TBX20, NACC1, ZNF221, PPARA, ZKSCAN3, ZEB2, IRF5, HIF1A, VENTX, ETS1,
SOX14, SOX3, ZNF583, ZNF141, OVOL2, ZNF300, ASCL2, POU5F1B, ZSCAN4, LRRFIP1, NR2E1, MEF2D, ZNF18, DPRX, FEZF1, ATF2, ZFP2, ZNF502, FOXL2, ZFP92, KLF2, DLX3, CC2D1B, SNAI3
